# Kenny-Caffey syndrome type 1

Organism: Rattus norvegicus
Source: Rat Genome Database disease ontology annotations
Evidence codes: ISO sequence orthology

A Kenny-Caffey syndrome that has material basis in homozygous or compound heterozygous mutation in the TBCE gene, encoding tubulin-specific chaperone E, on chromosome 1q42.

Genes annotated directly (1):
- Tbce (tubulin folding cofactor E): ISO from CTD; ISO from OMIM; ISO from ClinVar PMID:12389028

Identifier: DOID:0080722
Synonyms: KCS1; Kenny-Caffey syndrome, autosomal recessive; Kenny-Caffey syndrome, autosomal recessive form; Kenny-Caffey syndrome, type I
Parent terms: is a autosomal recessive disease; is a Kenny-Caffey syndrome
